Organism: Homo sapiens
Source: miEAA, GO Annotations indirect mature

microRNAs (181):
hsa-let-7a-2-3p, hsa-let-7b-5p, hsa-let-7c-3p, hsa-let-7e-5p, hsa-let-7g-3p, hsa-miR-1-3p, hsa-miR-100-5p, hsa-miR-106a-3p, hsa-miR-10b-3p, hsa-miR-1227-3p, hsa-miR-122b-5p, hsa-miR-1233-5p, hsa-miR-1246, hsa-miR-1261, hsa-miR-1266-3p, hsa-miR-1279, hsa-miR-1290, hsa-miR-1304-5p, hsa-miR-130a-3p, hsa-miR-130b-3p, hsa-miR-142-3p, hsa-miR-149-5p, hsa-miR-152-5p, hsa-miR-182-3p, hsa-miR-1827,
hsa-miR-186-5p, hsa-miR-1911-5p, hsa-miR-1914-3p, hsa-miR-194-3p, hsa-miR-19a-5p, hsa-miR-19b-1-5p, hsa-miR-19b-2-5p, hsa-miR-200c-5p, hsa-miR-203a-5p, hsa-miR-203b-3p, hsa-miR-2053, hsa-miR-206, hsa-miR-221-3p, hsa-miR-26a-5p, hsa-miR-301a-3p, hsa-miR-301b-3p, hsa-miR-302a-5p, hsa-miR-302c-5p, hsa-miR-30a-3p, hsa-miR-30a-5p, hsa-miR-30c-1-3p, hsa-miR-30c-2-3p, hsa-miR-30e-3p, hsa-miR-31-5p, hsa-miR-3133,
hsa-miR-3136-5p, hsa-miR-3167, hsa-miR-3173-3p, hsa-miR-3184-5p, hsa-miR-32-3p, hsa-miR-320a-3p, hsa-miR-323a-5p, hsa-miR-329-5p, hsa-miR-33a-3p, hsa-miR-3613-3p, hsa-miR-3662, hsa-miR-3666, hsa-miR-3680-3p, hsa-miR-369-3p, hsa-miR-374c-5p, hsa-miR-3977, hsa-miR-409-3p, hsa-miR-423-5p, hsa-miR-4264, hsa-miR-4271, hsa-miR-4276, hsa-miR-4280, hsa-miR-4295, hsa-miR-4433b-3p, hsa-miR-4439,
hsa-miR-4445-5p, hsa-miR-4464, hsa-miR-4468, hsa-miR-4495, hsa-miR-450b-5p, hsa-miR-4530, hsa-miR-454-3p, hsa-miR-4540, hsa-miR-4671-3p, hsa-miR-4691-3p, hsa-miR-4711-3p, hsa-miR-4725-3p, hsa-miR-4748, hsa-miR-4775, hsa-miR-4779, hsa-miR-4786-5p, hsa-miR-4797-3p, hsa-miR-484, hsa-miR-493-5p, hsa-miR-5002-5p, hsa-miR-507, hsa-miR-5087, hsa-miR-5190, hsa-miR-5192, hsa-miR-5194,
hsa-miR-548a-5p, hsa-miR-548ab, hsa-miR-548ad-5p, hsa-miR-548ae-5p, hsa-miR-548ak, hsa-miR-548am-5p, hsa-miR-548an, hsa-miR-548ap-5p, hsa-miR-548aq-5p, hsa-miR-548ar-5p, hsa-miR-548as-5p, hsa-miR-548au-5p, hsa-miR-548av-5p, hsa-miR-548ay-5p, hsa-miR-548az-5p, hsa-miR-548b-3p, hsa-miR-548b-5p, hsa-miR-548bb-5p, hsa-miR-548c-5p, hsa-miR-548d-5p, hsa-miR-548h-5p, hsa-miR-548i, hsa-miR-548j-5p, hsa-miR-548k, hsa-miR-548l,
hsa-miR-548n, hsa-miR-548o-5p, hsa-miR-548t-5p, hsa-miR-548w, hsa-miR-548y, hsa-miR-550a-3p, hsa-miR-550b-2-5p, hsa-miR-557, hsa-miR-5580-3p, hsa-miR-5581-3p, hsa-miR-559, hsa-miR-5590-5p, hsa-miR-569, hsa-miR-5693, hsa-miR-597-3p, hsa-miR-598-3p, hsa-miR-613, hsa-miR-619-3p, hsa-miR-634, hsa-miR-6505-5p, hsa-miR-6509-5p, hsa-miR-653-5p, hsa-miR-655-3p, hsa-miR-6731-5p, hsa-miR-6734-5p,
hsa-miR-6738-5p, hsa-miR-6758-5p, hsa-miR-6765-5p, hsa-miR-6778-5p, hsa-miR-6780b-5p, hsa-miR-6783-5p, hsa-miR-6788-5p, hsa-miR-6792-5p, hsa-miR-6806-5p, hsa-miR-6825-5p, hsa-miR-6838-3p, hsa-miR-6872-3p, hsa-miR-6878-5p, hsa-miR-6891-5p, hsa-miR-7106-5p, hsa-miR-7158-3p, hsa-miR-765, hsa-miR-769-5p, hsa-miR-7851-3p, hsa-miR-7856-5p, hsa-miR-8054, hsa-miR-8055, hsa-miR-8068, hsa-miR-8085, hsa-miR-876-3p,
hsa-miR-876-5p, hsa-miR-877-3p, hsa-miR-890, hsa-miR-891b, hsa-miR-92b-3p, hsa-miR-943

microRNA set: negative regulation of calcium ion export across plasma membrane (GO:1905913)
